DDX50
Homo sapiens, miEAA, NPInter mature

microRNAs (59):
- hsa-miR-4319
- hsa-miR-3166
- hsa-miR-1261
- hsa-miR-9-3p
- hsa-miR-369-3p
- hsa-miR-4303
- hsa-miR-4324
- hsa-miR-449c-3p
- hsa-miR-4312
- hsa-miR-617
- hsa-miR-544b
- hsa-miR-215-5p
- hsa-miR-125a-3p
- hsa-miR-125b-1-3p
- hsa-miR-1260a
- hsa-miR-26a-1-3p
- hsa-miR-518a-3p
- hsa-miR-26a-2-3p
- hsa-miR-940
- hsa-miR-4286
- hsa-miR-190b-5p
- hsa-miR-875-3p
- hsa-miR-19a-3p
- hsa-miR-3134
- hsa-miR-378a-3p
- hsa-miR-876-3p
- hsa-miR-1322
- hsa-miR-433-3p
- hsa-miR-342-3p
- hsa-miR-15a-3p
- hsa-miR-15b-3p
- hsa-miR-192-3p
- hsa-miR-298
- hsa-miR-502-3p
- hsa-miR-507
- hsa-miR-34b-3p
- hsa-miR-3121-3p
- hsa-miR-1200
- hsa-miR-1827
- hsa-miR-363-3p
- hsa-miR-3165
- hsa-miR-3138
- hsa-miR-188-3p
- hsa-miR-493-3p
- hsa-miR-450b-3p
- hsa-miR-620
- hsa-miR-125b-5p
- hsa-miR-557
- hsa-miR-590-3p
- hsa-miR-1324
- hsa-miR-1272
- hsa-miR-1260b
- hsa-miR-129-2-3p
- hsa-miR-3167
- hsa-miR-31-3p
- hsa-miR-4301
- hsa-miR-19b-1-5p
- hsa-miR-527
- hsa-miR-16-1-3p
